Organism: Rattus norvegicus
Source: Gene Ontology annotations
Aspect: cellular component
Evidence codes: IBA biological aspect of ancestor; IDA direct assay; IEA electronic annotation; ISO sequence orthology; ISS sequence or structural similarity

Genes annotated directly (12):
- Rab34 (RAB34, member RAS oncogene family): is active in, IBA | located in, ISS; IEA; ISO
- Rab9a (RAB9A, member RAS oncogene family): is active in, IBA | located in, ISS; IEA; ISO
- Rab9b (RAB9B, member RAS oncogene family): is active in, IBA | located in, IEA; ISO
- Vamp7 (vesicle-associated membrane protein 7): located in, ISO; ISS PMID:15470500
- Rab7b (Rab7b, member RAS oncogene family): is active in, IBA | located in, IEA; ISO
- Rap1a (RAP1A, member of RAS oncogene family): located in, IDA PMID:18832707
- Mpo (myeloperoxidase): is active in, IEA; ISO | located in, IEA
- Havcr1 (hepatitis A virus cellular receptor 1): located in, IDA PMID:18414680; IEA
- Rab7a (RAB7A, member RAS oncogene family): is active in, IBA | located in, ISS; ISO
- Rab14 (RAB14, member RAS oncogene family): is active in, IBA | located in, IEA; ISS; ISO
- Rab11fip5 (RAB11 family interacting protein 5): is active in, IBA | located in, ISO
- Myh9 (myosin, heavy chain 9): located in, IDA PMID:19117932

Genes annotated directly: located in, ISO (32):
- Actg1 (actin, gamma 1)
- Actg1l1 (actin, gamma 1 like 1)
- Anxa11 (annexin A11)
- Capg (capping actin protein, gelsolin like)
- Cdc42 (cell division cycle 42)
- Cdc42ep2 (CDC42 effector protein 2)
- Cdc42ep4 (CDC42 effector protein 4)
- Clcn3 (Cl-/H+ antiporter 3)
- Evl (Enah/Vasp-like)
- Gsn (gelsolin)
- Irgm (immunity-related GTPase M)
- Kif16b (kinesin family member 16B)
- Kif5b (kinesin family member 5B)
- Lamp1 (lysosome associated membrane protein 1)
- Myo18a (myosin XVIIIa)
- Myo1c (myosin 1C)
- Pld4 (phospholipase D family, member 4)
- Rab12 (RAB12, member RAS oncogene family)
- Rab22a (RAB22A, member RAS oncogene family)
- Scimp (SLP adaptor and CSK interacting membrane protein)
- Stx11 (syntaxin 11)
- Stx12 (syntaxin 12)
- Stx4 (syntaxin 4)
- Stx6 (syntaxin 6)
- Stx8 (syntaxin 8)
- Stxbp1 (syntaxin binding protein 1)
- Stxbp2 (syntaxin binding protein 2)
- Stxbp4 (syntaxin binding protein 4)
- Vamp3 (vesicle-associated membrane protein 3)
- Vamp4 (vesicle-associated membrane protein 4)
- Vamp8 (vesicle-associated membrane protein 8)
- Vim (vimentin)

Genes annotated directly: located in, IEA; ISO (24):
- Abca1 (ATP binding cassette subfamily A member 1)
- Ambra1 (autophagy and beclin 1 regulator 1)
- Atg14 (autophagy related 14)
- Becn1 (beclin 1)
- Coro1a (coronin 1A)
- Cybb (cytochrome b-245 beta chain)
- Flnb (filamin B)
- Fmnl1 (formin-like 1)
- Nod1 (nucleotide-binding oligomerization domain containing 1)
- Nod2 (nucleotide-binding oligomerization domain containing 2)
- Pik3c3 (phosphatidylinositol 3-kinase, catalytic subunit type 3)
- Rab20 (RAB20, member RAS oncogene family)
- Rab23 (RAB23, member RAS oncogene family)
- Rab38 (RAB38, member RAS oncogene family)
- Rab39a (RAB39A, member RAS oncogene family)
- Slamf1 (signaling lymphocytic activation molecule family member 1)
- Stxbp3 (syntaxin binding protein 3)
- Syt11 (synaptotagmin 11)
- Tlr9 (toll-like receptor 9)
- Uvrag (UV radiation resistance associated)
- Vps26b (VPS26 retromer complex component B)
- Was (WASP actin nucleation promoting factor)
- Zdhhc5 (zDHHC palmitoyltransferase 5)
- Zyx (zyxin)

Genes annotated directly: located in, IEA (8):
- Appl2 (adaptor protein, phosphotyrosine interacting with PH domain and leucine zipper 2)
- Lrrk2 (leucine-rich repeat kinase 2)
- Pla2g5 (phospholipase A2, group V)
- Tcirg1 (T-cell immune regulator 1, ATPase H+ transporting V0 subunit A3)
- Snx3 (sorting nexin 3)
- Appl1 (adaptor protein, phosphotyrosine interacting with PH domain and leucine zipper 1)
- Unc93b1 (unc-93B1 regulator of TLR signaling)
- Tlr7 (toll-like receptor 7)

Genes annotated directly: located in, ISS; IEA; ISO (8):
- Ctss (cathepsin S)
- Mtor (mechanistic target of rapamycin kinase)
- Rab11a (RAB11a, member RAS oncogene family)
- Rab31 (RAB31, member RAS oncogene family)
- Rab43 (RAB43, member RAS oncogene family)
- Rab8a (RAB8A, member RAS oncogene family)
- Rab8b (RAB8B, member RAS oncogene family)
- Srgap2 (SLIT-ROBO Rho GTPase activating protein 2)

Genes annotated directly: located in, ISS; ISO (4):
- Rab11b (RAB11B, member RAS oncogene family)
- Rab5al1 (Rab5a, member RAS oncogene family-like 1)
- Rab5a (RAB5A, member RAS oncogene family)
- Mpeg1 (macrophage expressed 1)

Further genes annotated to more specific terms (68):
- RT1-CE1 (RT1 class I, locus1)
- Ocrl (OCRL, inositol polyphosphate-5-phosphatase)
- RT1-N1 (RT1 class Ib, locus N1)
- RT1-CE11 (RT1 class I, locus CE11)
- RT1-O1l1 (RT1 class Ib, locus O1 like 1)
- Clec4e (C-type lectin domain family 4, member E)
- RT1-S2 (RT1 class Ib, locus S2)
- Slc48a1 (solute carrier family 48 member 1)
- RT1-M1-5 (RT1 class I, M1, gene 5)
- Vamp9 (vesicle-associated membrane protein 9)
- Dmbt1 (deleted in malignant brain tumors 1)
- H2-q7-ps1 (histocompatibility 2, Q region locus 7 like, pseudogene 1)
- Inpp5b (inositol polyphosphate-5-phosphatase B)
- RT1-CE2 (RT1 class I, locus CE2)
- RT1-A (RT1 class I, locus A)
- Slc11a1 (solute carrier family 11 member 1)
- RT1-N2 (RT1 class Ib, locus N2)
- RT1-A1 (RT1 class Ia, locus A1)
- Pip4p2 (phosphatidylinositol-4,5-bisphosphate 4-phosphatase 2)
- RT1-Cl (RT1 class Ib, locus Cl)
- RT1-M1-4 (RT1 class I, locus M1, gene 4)
- RT1-CE15 (RT1 class I, locus CE15)
- Tlr2 (toll-like receptor 2)
- RT1-CE3 (RT1 class I, locus CE3)
- RT1-S3 (RT1 class Ib, locus S3)
- Anxa3 (annexin A3)
- Tlr1 (toll-like receptor 1)
- Unc13b (unc-13 homolog B)
- Syk (spleen associated tyrosine kinase)
- RT1-M2 (RT1 class Ib, locus M2)
- Pip4p1 (phosphatidylinositol-4,5-bisphosphate 4-phosphatase 1)
- RT1-T18 (RT1 class Ib, locus T18)
- Lamp2 (lysosome associated membrane protein 2)
- Rapgef1 (Rap guanine nucleotide exchange factor 1)
- RT1-M6-1 (RT1 class I, locus M6, gene 1)
- RT1-T24-1 (RT1 class I, locus T24, gene 1)
- Pikfyve (phosphoinositide kinase, FYVE-type zinc finger containing)
- RT1-M3-1 (RT1 class Ib, locus M3, gene 1)
- RT1-M6-2 (RT1 class I, locus M6, gene 2)
- Adam8 (ADAM metallopeptidase domain 8)
- Rab10 (RAB10, member RAS oncogene family)
- RT1-CE4 (RT1 class I, locus CE4)
- RT1-CE12 (RT1 class I, locus CE12)
- Slc15a2 (solute carrier family 15 member 2)
- RT1-A2 (RT1 class Ia, locus A2)
- RT1-CE5 (RT1 class I, locus CE5)
- RT1-CE13 (RT1 class I, locus CE13)
- RT1-CE14 (RT1 class I, locus CE14)
- Tlr6 (toll-like receptor 6)
- RT1-M5 (RT1 class Ib, locus M5)
- RT1-CE10 (RT1 class I, locus CE10)
- Mtmr4 (myotubularin related protein 4)
- RT1-CE16 (RT1 class I, locus CE16)
- H2-m10.6l (histocompatibility 2, M region locus 10.6 like)
- Tlr10 (toll like receptor 10)
- RT1-L3 (RT1 class Ib, locus L3)
- Hvcn1 (hydrogen voltage-gated channel 1)
- RT1-N3 (RT1 class Ib, locus N3)
- RT1-M1-2 (RT1 class I, locus M1, gene 2)
- RT1-O1 (RT1 class Ib, locus O1)
- RT1-T24-3 (RT1 class I, locus T24, gene 3)
- Dnm2 (dynamin 2)
- Rilp (Rab interacting lysosomal protein)
- Slc9a9 (solute carrier family 9 member A9)
- RT1-A3 (RT1 class I, locus A3)
- Syt7 (synaptotagmin 7)
- RT1-M4 (RT1 class Ib, locus M4)
- RT1-T24-4 (RT1 class I, locus T24, gene 4)

GO term: phagocytic vesicle
A membrane-bounded intracellular vesicle that arises from the ingestion of particulate material by phagocytosis.
Identifier: GO:0045335
Synonyms: phagosome
Parent terms: is a endocytic vesicle
Child terms with annotated genes: phagocytic vesicle membrane (89); early phagosome (16); phagolysosome (5)
